HDQP1_BREAST
Homo sapiens, Harmonizome dataset CCLE Cell Line Proteomics

Breast Invasive Ductal Carcinoma cell line (Cancer Cell Line Encyclopedia)

Link: https://depmap.org/portal/cell_line/HDQP1_BREAST
Set type: cell line
Association: gene-cell line associations by differential expression of genes across cell lines
Measurement: protein expression by mass spectrometry

Genes (370):
CASKIN2 SLC7A11 NEIL2 SARM1 SGF29 HAUS3 SP100 ARIH1 TSC2 ACACB NUDT1 CELSR2 HCCS SDCBP LYPLAL1 OSTC IQSEC1 XPO6 GYS1 VIPAS39 CCNH NRDC SEC24A CHD1 RAD9A
MEX3C JOSD1 CCDC93 KIN DDX55 SATB2 CIAPIN1 INTS6 RALGAPB ZNF787 TCF25 NUDT16L1 G6PC3 MEGF8 EPHA1 MAPKAPK2 TBC1D10B MEF2D MVB12A ARHGAP25 SDF4 CGN SLC27A1 YWHAE MIDEAS
CCAR2 MRPL54 PAFAH2 ZNF646 CA9 EXOSC7 PCID2 WBP4 ZNF532 SPANXB1 TNFRSF10D CSNK2B VPS13B UQCRH TMA16 COPS6 PTPRF COX7C RASA2 NRBP1 AKT2 NUMA1 SRP19 MAZ NAPA
CNOT10 ATXN1 RECQL4 MKI67 LMNB1 DHX57 ARF4 RPL37A EXD2 POTEF NSUN2 SNRPD3 KIF20A PDIA3 SDAD1 AHNAK CCNB2 RHBDF2 P4HA1 TRAPPC12 RAB27A SOX9 ICA1 CTHRC1 SMG1
PFDN1 SERPINB8 DFFA YTHDF2 CREB5 ZNF385A F2 DCAF10 WWP1 NFXL1 ATP5MF-PTCD1 HYPK KPTN GARRE1 PIEZO2 RWDD4 COA3 BRD3 UQCC1 HSPA4L ACSS1 RETSAT MECR CAVIN2 FTSJ1
GNG10 TFAM SLX4 SKIC3 HSPA5 HMBOX1 TSPAN14 CSNK1D ADAM17 POLD3 PAFAH1B3 ETFB TMEM245 PNMA1 RPP38 ARHGAP42 WIZ IGFBP7 XRCC5 KPNA2 GCN1 PIK3R4 GRK6 GFER POLR1H
TNNI3K METTL13 MYORG VPS18 LIMD1 TUFM YKT6 CD70 GDI2 DUT ZFP36L2 EIF1AX SORL1 VILL PAK2 UTP25 RBM5 CBFA2T2 ANXA6 TCEAL5 PHF6 MYC CRIPT CLSPN SLC38A2
LCLAT1 PAFAH1B1 COLEC12 TERF2 ARHGAP5 EPRS1 VPS33A CTU1 AFF3 UBE2G1 ETFRF1 ATP5MK PRKCSH UBA5 ETFDH ARID1B ATP8B1 BANF1 UCHL5 N4BP2L2 ERCC2 PQBP1 PKP1 SERBP1 TMEM9
NEK6 RNF2 ANAPC4 UNC119 PRPF8 MAPKAPK3 POLR1B TMEM11 CAMSAP2 ABHD5 TIMELESS WBP11 ZNF277 RAB30 CBS SCARB1 TSC22D4 IFT38 ACOT4 PSMD8 CARD8 TTLL12 PPIE H2BC1 EXOSC1
MOXD1 CWC15 AKT1S1 RPL6 HYAL1 CZIB MTERF3 SNRNP200 MRPL10 MYH9 RPS24 TLK2 RAPH1 NPC1 NDUFA5 GTF2A1 VDAC1 PRKACB INO80B ATP6V0A2 SCAMP4 MED14 APMAP MAGEB2 S100A13
SLC35B2 PPME1 EXOC6B MRPS12 TMEM164 SEC24B ZFHX3 SRSF8 PCCB EXT1 PSMG4 HMGB3 HNRNPH3 TSR2 FILIP1 PRMT7 AIRIM AATF RPL18A TPD52L2 RGS14 IDUA CRLF3 SUMO3 RBM34
S100P KRT16 MCM2 AP2A2 RPS10P5 SSBP1 CSDE1 IDE PSMA8 ARHGAP21 INCENP LAPTM4B RERE HAUS2 MRPL40 BCAS2 SLC39A10 TEX10 PPP2R1B TRAPPC13 HEATR3 AFG2B MPRIP PCNP GPS1
DST CASP3 PLEKHH3 RTKN DNMBP PTPMT1 MED13 METAP2 FAM3A NDUFB4 TAF6 NBEAL1 AMBRA1 MPST PHRF1 GET3 SNRNP27 SRSF6 RUNX1 PAICS SLC25A13 APTX RBBP6 PRCP UQCR10
TRIT1 PHF23 DPH5 NUP58 HSD17B4 MARCHF6 FLOT2 NOL6 ISG20L2 CHUK MRPL35 SRSF10 NDUFB5 LPXN ABHD4 TAGLN3 UHRF1 RAB35 FOSL1 DHX29 TENT4B FLOT1 PPRC1 ACAT1 NUFIP2
DRG2 WDR19 NEBL RFC5 AIMP2 RAB33A FHIP1B PDCD5 CRNKL1 NAGPA RAP2A CRYAB GPATCH11 NCALD GTPBP6 SMARCAD1 POP7 THBS1 COTL1 PSMB2
